Organism: Homo sapiens
Source: Harmonizome dataset GeneRIF Biological Term Annotations
Set type: biological term
Association: gene-biological term associations from literature-supported statements describing functions of genes
Measurement: association by literature curation

Genes (1228):
A2M, ABCA1, ABCA7, ABCB1, ABCC1, ABCC11, ABCC6, ABCC8, ABCE1, ABL1, ACADS, ACE, ACOT4, ACOT8, ACSL4, ADA, ADAM10, ADAM17, ADAMTS13, ADAMTS4, ADARB1, ADCYAP1, ADCYAP1R1, ADGRB1, ADH7,
ADIPOQ, ADIPOR1, ADIPOR2, ADM, ADORA1, ADORA2A, ADORA2B, ADORA3, ADRA2B, ADRA2C, ADRB1, ADRB2, ADRB3, AGER, AGO2, AGRP, AGT, AGTR1, AIFM1, AIFM3, AIM2, AKAP1, AKIP1, AKR1C2, AKT1,
ALCAM, ALOX12, ALOX5, ALPI, ALPL, AMBP, ANGPT1, ANGPT2, ANGPTL4, ANK1, ANP32A, ANXA1, ANXA2, ANXA3, AOC3, AP2M1, AP3B1, AP3M1, APBB1, APC, APCS, APLN, APLP2, APOA1, APOA2,
APOB, APOC2, APOE, APOH, APP, AQP1, AQP2, AQP9, ARAP1, AREG, ARF1, ARF6, ARFGEF2, ARHGEF2, ARL2, ARL3, ASGR1, ASIC1, ASS1, ATM, ATOH1, ATOX1, ATP1A1, ATP2A2, ATP4B,
ATP5IF1, ATP6AP2, ATP7A, ATR, AURKB, AVP, AZGP1, AZIN2, AZU1, B3GAT1, BACE1, BAD, BAG1, BAG6, BAK1, BAX, BBC3, BCAP31, BCL2, BCL2A1, BCL2L1, BCL2L11, BCL6, BCR, BDKRB1,
BDKRB2, BDNF, BECN1, BEST1, BGLAP, BID, BIK, BIRC5, BMP2, BMP4, BMP6, BMP7, BNIP2, BPI, BPTF, BRD4, BSCL2, BSG, BSN, BST2, BTAF1, BTK, BTRC, C1QA, C1QB,
C3, C4BPB, C5, C6, C7, C8B, C9, CACNA1A, CACNA1C, CACNA2D1, CACNB4, CADPS, CADPS2, CALCA, CALM1, CAMLG, CAMP, CAPN1, CAPN10, CARD17P, CASP1, CASP2, CASP3, CASP4, CASP6,
CASP7, CASP8, CASP9, CASQ1, CASQ2, CASR, CAV1, CAV3, CAVIN1, CAVIN2, CAVIN3, CCK, CCL1, CCL11, CCL17, CCL2, CCL20, CCL22, CCL23, CCL26, CCL27, CCL3, CCL4, CCL5, CCN1,
CCN2, CCN4, CCNT1, CCNT2, CCR1, CCR2, CCR3, CCR4, CCR8, CD109, CD14, CD160, CD163, CD2, CD209, CD226, CD24, CD244, CD276, CD28, CD36, CD38, CD4, CD40, CD40LG,
CD44, CD46, CD47, CD55, CD58, CD59, CD63, CD81, CD83, CD8A, CD9, CDC20, CDC25B, CDC42, CDC6, CDH1, CDH3, CDK1, CDK2, CDK9, CDKN1A, CDKN1C, CDKN2A, CDKN2B, CEACAM5,
CEBPB, CENPF, CEP55, CERK, CFL1, CFLAR, CFTR, CHEK1, CHEK2, CHGA, CHI3L1, CHMP4B, CHRM2, CHRM3, CHRNA6, CHRNA7, CIB1, CISD1, CKAP4, CLASP2, CLCN3, CLEC1B, CLEC7A, CLIC2, CLIP1,
CLTC, CLU, CMA1, CNN1, CNTF, COL18A1, COL2A1, COL4A1, COL4A3, COMT, CP, CPB2, CPLX2, CR1, CREB1, CRH, CRHR1, CRP, CSF1, CSF1R, CSF2, CSF3, CSK, CST2, CST3,
CTNNB1, CTSB, CTSD, CTSG, CTSL, CTSS, CX3CL1, CXCL1, CXCL10, CXCL12, CXCL14, CXCL16, CXCL8, CXCR1, CXCR2, CXCR3, CXCR4, CYBA, CYBB, CYC1, CYCS, CYGB, CYSLTR1, CYSLTR2, DAG1,
DCAF1, DCN, DCTN2, DDB1, DDB2, DDI2, DDR2, DDX6, DEFA1B, DEFB4A, DFFB, DIABLO, DIO2, DIS3, DKK1, DKK3, DLL1, DNAH1, DNAJA2, DNM1, DNM1L, DNM2, DNMT1, DOC2A, DOC2B,
DOCK9, DPP4, DRD2, DRD3, DROSHA, DYNLT1, E2F1, ECE1, EDN1, EDNRA, EDNRB, EEF2K, EFNB1, EGF, EGFR, EGLN2, EHD1, EIF1, EIF1AX, EIF2S1, EIF4EBP1, EIF4G1, EIF5, EIF6, ELANE,
ELAVL1, ELAVL4, ELL, ELN, ENDOG, ENG, ENHO, ENO2, ENSA, ENTPD1, EP300, EPAS1, EPCAM, EPHB3, EPO, ERAP1, ERBB2, ERBB3, ERCC5, EREG, ERO1B, ESM1, ESPL1, ESR1, ESRRA,
ETF1, EZR, F10, F12, F13A1, F2, F2R, F2RL1, F2RL2, F2RL3, F3, F5, F7, F9, FABP4, FADD, FAS, FASLG, FASN, FCAR, FCER1A, FCER2, FCGR1A, FCGR2A, FCGR3A,
FCGR3B, FECH, FGA, FGB, FGF1, FGF2, FGFR1, FGG, FKBP1A, FKBP1B, FKBP5, FLT1, FN1, FOXO1, FOXP3, FSTL3, FXN, GABBR1, GABBR2, GAL, GCDH, GCG, GCH1, GDF2, GGCX,
GGT1, GH1, GHITM, GHRH, GHRL, GIP, GJA1, GJB2, GLP2R, GLS, GLTP, GNA11, GNA13, GNAI1, GNAQ, GNLY, GNPTAB, GNRH1, GNRHR, GP6, GPC1, GPC3, GPER1, GPI, GPR35,
GPR55, GRIA3, GRIK1, GRM1, GRM2, GRM3, GRM5, GRP, GRPR, GSK3A, GSK3B, GSN, GSPT1, GSPT2, GSTA2, GUCA2A, GZMA, GZMB, H3-4, H4C16, HAMP, HAP1, HAVCR1, HAVCR2, HBEGF,
HBS1L, HCK, HCRT, HCRTR1, HDAC1, HDAC2, HDAC3, HDAC6, HERC1, HEXIM1, HFE, HGF, HHEX, HIF1A, HIF1AN, HJV, HK1, HK2, HLA-DMB, HLA-DRB1, HLA-E, HLA-G, HMGB1, HMOX1, HNRNPA2B1,
HPSE, HPSE2, HPX, HRAS, HRC, HRG, HRH1, HRH3, HSF1, HSP90AA1, HSP90AA2P, HSP90B1, HSPA1A, HSPA1B, HSPA4, HSPA5, HSPA6, HSPA9, HSPB1, HSPD1, HSPG2, HTATIP2, HTOR, HTR1A, HTR2A,
HTR2C, HTRA2, HTT, HVCN1, HYAL1, ICAM1, IER5, IFN1@, IFNA1, IFNB1, IFNG, IFNK, IFNL1, IGF1, IGF1R, IGF2R, IGFBP2, IGHE, IKBKB, IL10, IL11, IL12B, IL13, IL15, IL15RA,
IL16, IL17A, IL17F, IL18, IL18BP, IL19, IL1A, IL1B, IL1R1, IL1R2, IL1RN, IL2, IL21, IL22, IL25, IL27, IL31, IL33, IL36G, IL37, IL4, IL5, IL6, IL6R, IL6ST,
IL7, IL9, IMMT, INHA, INHBA, INPP5D, INPPL1, INS, INSIG1, IRAG1, IRAK1, IRF3, ISG15, ITGA2, ITGA2B, ITGA3, ITGAM, ITGB2, ITGB3, ITPR1, ITPR2, ITPR3, ITPRID2, JAG1, JAK3,
JMJD6, JUN, KAT2B, KCNA3, KCNA4, KCNH2, KCNK3, KCNQ1, KDR, KEAP1, KIF11, KIF22, KIR2DL4, KISS1, KIT, KITLG, KL, KLF8, KLK1, KLK12, KLKB1, KLRK1, KNG1, KRT18, KRT8,
LACRT, LAMC2, LAPTM4B, LBP, LCN1, LCN2, LDLR, LEP, LGALS1, LGALS3, LGALS8, LGALS9, LHCGR, LHX8, LIF, LILRA2, LILRB1, LILRB3, LIMK1, LIPE, LLGL1, LOC729978, LORICRIN, LPAR5, LRP1,
LRP1B, LRP8, LRRK2, LTB4R, LTBP1, LTF, LYN, LYZ, MAD2L1, MAD2L1BP, MAP3K1, MAPK1, MAPK14, MAPK3, MAPK8, MAPT, MARCKS, MAS1, MAS1L, MASP1, MASP2, MATN3, MBTPS1, MC4R, MCL1,
MCOLN1, MEFV, MET, MFGE8, MICA, MICALL1, MIF, MIR1-1, MIR124-1, MIR126, MIR144, MIR146A, MIR15A, MIR19A, MIR200A, MIR200B, MIR208B, MIR20A, MIR21, MIR214, MIR29A, MIR346, MIR361, MIR499A, MMP1,
MMP12, MMP14, MMP2, MMP3, MMP7, MMP8, MMP9, MPL, MPO, MRC1, MRGPRD, MRGPRX2, MS4A2, MSH2, MT1F, MT3, MTAP, MTOR, MTRF1L, MTRFR, MTTP, MUC1, MUC5AC, MUC5B, MYBL2,
MYC, MYD88, MYO5C, MZF1, NAMPT, NCAM1, NCF1C, NCF2, NCOR1, NCOR2, NCR3, NEDD4, NEO1, NEUROD1, NEWENTRY, NFE2, NFE2L2, NFKB1, NFKBIA, NFYB, NGB, NGF, NGFG, NGFR, NHERF2,
NLRP3, NOAZFP, NOD1, NOD2, NOS1, NOS2, NOS3, NOSTRIN, NOTCH1, NOX5, NPFF, NPHS1, NPPB, NPY, NPY4R, NR1H2, NR1H3, NR2C2, NR4A1, NRG1, NTF3, NTS, NUCB2, NUMB, OCRL,
OLR1, OPA1, OPRD1, OPRM1, ORAI1, ORAI2, OSM, OTOF, OXT, P2RX1, P2RX3, P2RX4, P2RX7, P2RY1, P2RY12, P2RY2, P2RY4, P2RY6, P4HA2, PACSIN3, PAK1, PAK2, PANX1, PAPPA, PARL,
PARP1, PCK1, PCNA, PCP4, PCSK1, PDCD2L, PDCD4, PDCD6IP, PDCL, PDE3B, PDE4A, PDE4D, PDE6D, PDE8B, PDGFA, PDGFB, PDGFRB, PDPN, PDX1, PEA15, PECAM1, PELO, PF4, PGF, PGK1,
PHLDA1, PI3, PIDD1, PIGF, PIGR, PIK3CA, PIK3CB, PIK3CG, PINK1, PIP5K1C, PKD1, PKD2, PLA2G10, PLA2G12A, PLA2G1B, PLA2G2A, PLA2G2E, PLA2G3, PLA2G4A, PLA2G6, PLAA, PLAAT3, PLAT, PLAU, PLAUR,
PLCB3, PLCG1, PLCZ1, PLD1, PLG, PLIN3, PLK1, PLK2, PMEL, PNPLA6, PNPLA8, POLR2A, POLR2E, POMC, PPARA, PPARD, PPARG, PPBP, PPBPP1, PPIA, PPP1CA, PPP1R9B, PPP2CB, PPP6C, PPY,
PRDX2, PRELID1, PRF1, PRKACA, PRKACB, PRKACG, PRKAR2B, PRKCA, PRKCD, PRKCE, PRKCG, PRKCZ, PRKD1, PRKD2, PRKDC, PRKN, PRL, PRLR, PRMT3, PROC, PROCR, PROM2, PRPS1, PRUNE2, PSEN1,
PSEN2, PTAFR, PTEN, PTGDS, PTGER2, PTGER4, PTGES, PTGFR, PTGS2, PTH, PTH1R, PTH2, PTH2R, PTK2, PTK2B, PTPN1, PTPN11, PTPRA, PTX3, PXN, PYCARD, PYY, RAB17, RAB27A, RAB3D,
RAB3GAP1, RAB5A, RAB7A, RAB8A, RAB9A, RAC1, RACK1, RAD51, RAD52, RALA, RAN, RAPGEF3, RARRES2, RB1, RBMX, RBP1, RCC1, REL, RELA, REM1, RET, RETN, RGCC, RGS2, RHBDL2,
RHEB, RHO, RHOA, RIPK1, RLBP1, RN7SK, RNASE3, RNASEH1, RNF115, ROCK1, ROR2, RPA1, RPGR, RPH3A, RPL13A, RPS6KA3, RPS6KA5, RRN3, RTN3, RTN4RL2, RYR1, RYR2, RYR3, S100A1, S100A10,
S100A11, S100A13, S100A4, S100A8, S100A9, S100B, S1PR2, SBDS, SCARB1, SCG2, SCG3, SCN1B, SCN2A, SCN8A, SCNN1A, SCRIB, SCT, SDC1, SEC61A1, SELE, SELP, SEMA4D, SEMA7A, SERPINA3, SERPINA6,
SERPINA7, SERPINE1, SET, SF3B1, SFRP5, SFTPA1, SFTPB, SFTPC, SH3BP2, SH3RF1, SIAH1, SIGLEC7, SIGLEC9, SIN3A, SIRPA, SIRT1, SKP2, SLC10A2, SLC16A1, SLC16A4, SLC16A7, SLC17A9, SLC18A2, SLC22A1, SLC22A2,
SLC25A4, SLC26A1, SLC2A2, SLC30A2, SLC30A8, SLC3A2, SLC4A7, SLC5A1, SLC6A4, SLC7A11, SLC8A1, SLC9A1, SLPI, SMAD2, SMAD3, SMPD1, SNAP23, SNAP25, SNAP29, SNCA, SNCAIP, SNCB, SNCG, SNX4, SOCS3,
SOD1, SOD2, SOD3, SOS1, SP1, SP3, SPHK1, SPHK2, SPP1, SPPL2A, SRC, SRGN, SSB, SSH1, SST, STAT1, STAT3, STAT5A, STAU1, STIM1, STK38, STUB1, STX1A, STX1B, STX2,
STX3, STX4, STXBP1, STXBP2, STXBP5, SYK, SYN1, SYNPR, SYT1, SYT2, SYTL4, TAC1, TACR3, TAL1, TAS1R2, TAT, TBXA2R, TEK, TEX101, TF, TFEB, TFF3, TFPI, TFR2, TFRC,
TGFB1, TGFB2, TGFBR1, TGFBR2, THBD, THBS1, THRB, TIMD4, TIMM8A, TIMP1, TIMP2, TIMP3, TLR2, TLR3, TLR4, TLR5, TLR7, TLR8, TLR9, TMBIM6, TMPRSS11D, TMPRSS6, TNF, TNFRSF10A, TNFRSF10B,
TNFRSF11B, TNFRSF1A, TNFRSF1B, TNFRSF25, TNFRSF8, TNFSF10, TNFSF13B, TNFSF14, TNFSF8, TNNI3, TNNT2, TOMM20, TOMM70, TOR1A, TP53, TP73, TPCN1, TPCN2, TPI1, TPPP, TPSAB1, TPT1, TRAF2, TRAP1, TRDN,
TREM1, TRIAP1, TRIM11, TRIM15, TRPA1, TRPC1, TRPC3, TRPM2, TRPM8, TRPV1, TRPV3, TRPV4, TSC22D3, TSG101, TSLP, TSPO, TTK, TTPA, TWIST1, TXLNA, TXN, UBE2I, UCN, UCP2, UCP3,
UNC13A, USP14, USP2, VAMP7, VASP, VAV1, VCAM1, VCAN, VCP, VDAC1, VEGFA, VIP, VPS28, VPS4A, VPS4B, VRK2, VWA1, VWF, WAPL, WASF3, WNT5A, XIAP, XPO1, YBX1, YWHAB,
ZEB1, ZFP36, ZNF580

Gene list: release
